# PD139668

Organism: Homo sapiens
Source: Probes & Drugs

Targets (7):
- AMPC: biochemical pActivity 4.05
- CTSK (cathepsin K): covalent
- FBXO3 (F-box protein 3): biochemical pActivity 4.75
- FFP: biochemical pActivity 4.05
- GAA (alpha glucosidase): biochemical pActivity 5.1
- HIF1A (hypoxia inducible factor 1 subunit alpha): biochemical pActivity 5.0
- PKM (pyruvate kinase M1/2): biochemical pActivity 4.8
